rhythmic tolerance to osmotic stress variant
Caenorhabditis elegans, WormBase phenotype annotations

Animals exhibit variations in light/dark cycle recurrence of reactions to osmotic stress compared to that observed for control animals.

Identifier: WBPhenotype:0001710
Parent terms: is a rhythmic tolerance to stress variant

Genes whose perturbation gives this phenotype (1):
- osr-1 (TPR_REGION domain-containing protein): (allele) WBPaper00032037
